MESP1 (mesoderm posterior bHLH transcription factor 1)
Homo sapiens, ChEA3 tissue library, lymphatic

Content: genes co-expressed with the factor in samples of this tissue

Co-expressed genes (300):
MPC2, CYB5A, FAAH, CYP2C19, CLGN, CLDN12, GNMT, CRB3, EPB41L4B, C9orf152, MLPH, KRT8, GLYATL1, KLK4, SORD, AMACR, SPDEF, CLDN7, HES6, MAGEA2B, C1orf116, ACACA, UGT2B28, DHCR24, CLDN8,
PLPP6, MIA3, ECI2, RP11-599B13.9, TMPRSS2, SYCE3, KLK3, AC018865.11, RP11-726G23.12, KLK2, AMD1, NKX3-1, ABHD2, TRIM49D1, ABCC4, ALDH6A1, GAGE13, RP11-140C18.2, UGT2B24P, MBOAT2, FOXD4, TRIM53BP, RP11-15B17.2, LIMCH1, JPT2,
ARHGAP42P1, ACSL3, CYP4F27P, TMEM125, PEX10, TRIM49D2, FASN, RNF225, BNIP3, RPL12P20, ENDOD1, PGBD4P8, KB-1562D12.3, OR8G3, CYP4F30P, CARTPT, UGT2B11, KLKP1, ELOVL7, NCAPD3, TAFA4, SP9, SLC45A3, LAMA3, CREB3L4,
PRDX6, RP11-700F16.2, USP24P1, DNASE2B, PGM3, TRIM53AP, TMEM52, RP11-566K19.8, ARFGEF3, ODC1, MAOA, CXADRP2, IDH1, RP11-566K19.11, RAB4A, RP11-1315F8.2, PLA2G12A, RHOU, CH17-38B12.4, TLCD1, ATG12P2, GPR158, GTF2IP3, MAGEA12, COX7B2,
RP11-533K9.3, SMS, SHROOM3, MTND3P2, GABRB3, OR8F1P, OR52E7P, RP11-137L10.5, PHF2P2, FADS2, OR8B1P, ARHGAP42P2, KRT18, TMEM141, ZNF812P, STYXL2, AC067940.1, OR52E4, KLF2P3, IGHV1OR15-6, MMAB, COX6CP15, RP11-20I6.1, GAGE12F, GAGE12G,
ERGIC1, STEAP1, RAB6D, NECAB3, BAIAP2L1, NUDT8, FOXA1, STX19, DBI, SLC25A10, MAGEA3, RDH11, RP11-341B24.3, RAB6C-AS1, RP11-346C16.6, ARG2, OR52Q1P, VCY, VCY1B, PCCB, EGF, COX7A2P1, RP11-32B5.2, ZNF519P2, CSAG1,
RP11-525G12.1, UAP1, POTEI, RP11-142C4.4, CRLS1, TRGJP, USP54, PYCR1, WSB2, ZG16B, RNF187, STK39, WWC1, CDRT15P10, CSPG5, LDHD, AC133551.1, CALR4P, TP53TG3F, HOGA1, MRPS35, MSMB, SETD7, PKP3, MAPK6,
FOXD4L5, RP11-468N14.3, HEBP2, AC009237.2, RP11-419C19.1, GLUD1, OTUD7B, OR8D1, CENPN, MAGEC2, RP11-1084J3.3, RP11-498E11.2, IMPDH1P6, RP11-49I11.3, BBS4, MAGEA6, SAR1B, POTEB, POTEE, PLA2G4F, UGT2B25P, NADK2, CNDP2, SCD, GLYATL1P4,
CTD-2265D6.2, AARS1, ETFA, TCAF1, RP1-207H1.2, GSR, HMGN1P12, FAR2P4, TRGJ1, TRGJ2, ECI1, GTF2IP6, CHRNA2, AC018865.5, PLPP5, MNMIP1, OR8B4, TMEFF2, AC142525.1, DNAJC12, GAGE12H, NUDT12, WI2-2118C23.2, USP43, RP11-26J3.4,
NF1P2, SLC39A7, RWDD2A, DHRS7, TRIM36, MYO6, RP1-206D15.5, ARHGEF16, CBS, SACK1A, IL1RAPL1, CTA-444M12.3, ACY1, KLHDC9, DBT, AMELX, OR10D3, HOMER2, MAGEA1, MAGEA2, AC124312.1, RP11-285M22.2, TM7SF2, NEDD4L, CSAG4,
SNX18P2, CHPT1, ESRP2, ISCA1P4, RP11-241F15.10, SPON2, DEGS1, CARS1P2, AHCYP8, CFAP263, RP11-299A16.1, RP11-400G3.3, RAB6C, RP11-34H11.6, OR8D2, POMGNT1, GOLM1, KLK15, KB-1269D1.8, CANT1, CYB561, LACTB2, MTND2P11, MID1IP1, PATE3,
GADD45G, RP11-173M1.5, SORD2P, RP11-163O19.10, NBEAP1, CMTM4, LIN7A, RLN1, OR8X1P, RP11-419C19.3, LRRC8E, MTARC1, HERC3, PRDX4, RNF224, OR8C1P, GCAT, UGT1A2P, GRHL2, LRRC20, NDRG1, BP-2171C21.4, CYP4F62P, RP11-1J11.1, AC007325.4
